# retinitis pigmentosa 39

Organism: Homo sapiens
Source: Rat Genome Database disease ontology annotations
Evidence codes: IAGP association of genotype and phenotype

A retinitis pigmentosa that has material basis in mutation in the USH2A gene on chromosome 1q41.

Genes annotated directly (1):
- USH2A (usherin): IAGP from ClinVar; IAGP from OMIM; IAGP from ClinVar PMID:10729113; 37 more

Identifier: DOID:0110360
Synonyms: RP39
Parent terms: is a retinitis pigmentosa
